Gene list: GOBP_KETONE_BIOSYNTHETIC_PROCESS
Species: Homo sapiens
Database: MSigDB 2026.2.Hs, GO biological process
Description: ketone biosynthetic process
Exact source: GO:0042181

Members (54):
WNT4, STARD7, COQ6, TPI1, CREB1, RTN4IP1, BGLAP, FANCD2OS, SRD5A2, FDXR, BMP6, COQ9, COQ5, SIRT6, FDX2, COQ2, EGR1, HSD3B1, DKK3, GPRC6A, CACNA1H, CYP21A2, PPTC7, GGCX, SCP2,
DKKL1, COQ8B, HSD17B3, COQ8A, CYP11B2, PDSS2, REST, CYP11B1, BMP5, COQ7, H6PD, CLCN2, ADCK2, LHB, BDH1, NDUFA9, COQ3, HSD17B1, COQ4, UBIAD1, CYP17A1, SIRT5, DGKQ, PDSS1, BMP2,
FSHB, DAB2, ADM, AKR1C3
